Pongo abelii: curated Gene Ontology annotations (part 5 of 20)
Source: UniProt-GOA
Evidence codes: IC inferred by curator; IDA direct assay; ISS sequence or structural similarity; NAS non-traceable author statement; ND no data

microtubule cytoskeleton organization involved in mitosis (biological process, GO:1902850)
- CCDC66: involved in, ISS

microtubule nucleation (biological process, GO:0007020)
- CCDC66: involved in, ISS

microtubule polymerization (biological process, GO:0046785)
- FGF13: involved in, ISS
- ZNF207: involved in, ISS

mismatch repair (biological process, GO:0006298)
- RPA1: involved in, ISS
- RPA2: involved in, ISS

mitochondrial ADP transmembrane transport (biological process, GO:0140021)
- SLC25A5: involved in, ISS

mitochondrial ATP transmembrane transport (biological process, GO:1990544)
- SLC25A5: involved in, ISS

mitochondrial RNA 3'-end processing (biological process, GO:0000965)
- PNPT1: involved in, ISS

mitochondrial RNA 5'-end processing (biological process, GO:0000964)
- PNPT1: involved in, ISS

mitochondrial RNA catabolic process (biological process, GO:0000957)
- PNPT1: involved in, ISS

mitochondrial RNA processing (biological process, GO:0000963)
- FASTKD5 (Non-canonical pre-mRNAs endonuclease FASTKD5, mitochondrial): involved in, ISS

mitochondrial electron transport, NADH to ubiquinone (biological process, GO:0006120)
- NDUFS1: involved in, ISS
- MT-ND3 (NADH-ubiquinone oxidoreductase chain 3): involved in, ISS
- MT-ND5 (NADH-ubiquinone oxidoreductase chain 5): involved in, ISS
- NDUFS7 (NADH dehydrogenase [ubiquinone] iron-sulfur protein 7, mitochondrial): involved in, ISS
- NDUFS8 (NADH dehydrogenase [ubiquinone] iron-sulfur protein 8, mitochondrial): involved in, ISS
- MT-ND4 (NADH-ubiquinone oxidoreductase chain 4): involved in, ISS
- MT-ND1 (NADH-ubiquinone oxidoreductase chain 1): involved in, ISS
- MT-ND6 (NADH-ubiquinone oxidoreductase chain 6): involved in, ISS

mitochondrial electron transport, succinate to ubiquinone (biological process, GO:0006121)
- SDHAF2 (Succinate dehydrogenase assembly factor 2, mitochondrial): involved in, ISS

mitochondrial fission (biological process, GO:0000266)
- UCP2: involved in, ISS
- MFF (Mitochondrial fission factor): involved in, ISS
- MIEF1 (Mitochondrial dynamics protein MID51): involved in, ISS
- MTFR1: involved in, ISS
- DNM1L (Dynamin-1-like protein): involved in, ISS

mitochondrial fusion (biological process, GO:0008053)
- OPA1: involved in, ISS

mitochondrial inner membrane fusion (biological process, GO:1990627)
- OPA1: involved in, ISS

mitochondrial large ribosomal subunit assembly (biological process, GO:1902775)
- DHX30: involved in, ISS
- FASTKD2: involved in, ISS

mitochondrial mRNA catabolic process (biological process, GO:0000958)
- PNPT1: involved in, ISS

mitochondrial mRNA polyadenylation (biological process, GO:0097222)
- PNPT1: involved in, ISS

mitochondrial magnesium ion transmembrane transport (biological process, GO:0045016)
- MRS2 (Magnesium transporter MRS2 homolog, mitochondrial): involved in, ISS

mitochondrial membrane organization (biological process, GO:0007006)
- DKFZp459G151 (Dynamin-type G domain-containing protein): involved in, ISS
- TIMM50 (Mitochondrial import inner membrane translocase subunit TIM50): involved in, ISS

mitochondrial outer membrane permeabilization (biological process, GO:0097345)
- RTL10 (Protein Bop): involved in, ISS PMID:23055042

mitochondrial polycistronic RNA processing (biological process, GO:0140040)
- FASTKD5: involved in, ISS

mitochondrial protein catabolic process (biological process, GO:0035694)
- PISD: involved in, ISS

mitochondrial protein quality control (biological process, GO:0141164)
- TMEM126A (Transmembrane protein 126A): involved in, ISS

mitochondrial respiratory chain complex I assembly (biological process, GO:0032981)
- NDUFS1: involved in, ISS
- LYRM2 (LYR motif-containing protein 2): involved in, ISS
- NDUFS5 (NADH dehydrogenase [ubiquinone] iron-sulfur protein 5): involved in, ISS
- NDUFAF5 (Arginine-hydroxylase NDUFAF5, mitochondrial): involved in, ISS
- MT-ND5: involved in, ISS
- TIMM21 (Mitochondrial import inner membrane translocase subunit Tim21): involved in, ISS
- NDUFS7: involved in, ISS
- NDUFS8: involved in, ISS
- TMEM126A: involved in, ISS
- NDUFS4: involved in, ISS
- MT-ND4: involved in, ISS
- MT-ND1: involved in, ISS
- MT-ND6: involved in, ISS

mitochondrial respiratory chain complex III assembly (biological process, GO:0034551)
- BRAWNIN (Ubiquinol-cytochrome c reductase complex assembly factor 6): involved in, ISS
- UQCC4 (Ubiquinol-cytochrome c reductase complex assembly factor 4): involved in, ISS

mitochondrial respiratory chain complex IV assembly (biological process, GO:0033617)
- BRAWNIN: involved in, ISS
- TIMM21: involved in, ISS
- COA3 (Cytochrome c oxidase assembly factor 3 homolog, mitochondrial): involved in, ISS
- COX18 (Cytochrome c oxidase assembly protein COX18, mitochondrial): involved in, ISS

mitochondrial ribosome assembly (biological process, GO:0061668)
- NGRN (Neugrin): involved in, ISS

mitochondrial tRNA wobble uridine modification (biological process, GO:0070899)
- MTO1 (5-taurinomethyluridine-[tRNA] synthase subunit MTO1, mitochondrial): involved in, ISS

mitochondrial translation (biological process, GO:0032543)
- GFM2 (Ribosome-releasing factor 2, mitochondrial): involved in, ISS
- PTCD3 (Small ribosomal subunit protein mS39): involved in, ISS
- FASTKD2: involved in, ISS

mitochondrial translational elongation (biological process, GO:0070125)
- MRPL44 (Large ribosomal subunit protein mL44): involved in, ISS
- GFM1 (Elongation factor G, mitochondrial): involved in, ISS

mitochondrial transmembrane transport (biological process, GO:1990542)
- UCP2: involved in, ISS
- SFXN3 (Sideroflexin-3): involved in, ISS

mitochondrion distribution (biological process, GO:0048311)
- MTM1: involved in, ISS

mitochondrion organization (biological process, GO:0007005)
- OPA1: involved in, ISS
- CXADR: involved in, ISS
- MIEF2 (Mitochondrial dynamics protein MID49): involved in, ISS
- CAV2: involved in, ISS
- MTM1: involved in, ISS
- MTFR1: involved in, ISS
- WASF1: involved in, ISS
- PNPT1: involved in, ISS
- PYROXD2 (Pyridine nucleotide-disulfide oxidoreductase domain-containing protein 2): involved in, ISS

mitophagy (biological process, GO:0000423)
- EIF2S1: involved in, ISS
- PHB2: involved in, ISS

mitotic G1 DNA damage checkpoint signaling (biological process, GO:0031571)
- CCND1: involved in, ISS

mitotic G2 DNA damage checkpoint signaling (biological process, GO:0007095)
- NBN: involved in, ISS
- BRCC3: involved in, ISS
- BABAM2: involved in, ISS
- TAOK3: involved in, ISS
- CDK5RAP3: involved in, ISS
- BABAM1: involved in, ISS

mitotic G2/M transition checkpoint (biological process, GO:0044818)
- INTS3: involved in, ISS
- CDK5RAP3: involved in, ISS
- CHFR (E3 ubiquitin-protein ligase CHFR): involved in, ISS

mitotic cell cycle (biological process, GO:0000278)
- IK: involved in, ISS

mitotic cleavage furrow formation (biological process, GO:1903673)
- RHOA: involved in, ISS

mitotic cytokinesis (biological process, GO:0000281)
- DKFZp469B2218 (Ras GTPase-activating protein 1): involved in, ISS
- RHOC: involved in, ISS
- CUL7: involved in, ISS
- BIRC5: involved in, ISS
- ARL3: involved in, ISS

mitotic cytokinetic process (biological process, GO:1902410)
- KLHDC8B (Kelch domain-containing protein 8B): involved in, ISS

mitotic metaphase chromosome alignment (biological process, GO:0007080)
- SEH1L: involved in, ISS
- CCDC66: involved in, ISS
- KIF22: involved in, ISS

mitotic nuclear division (biological process, GO:0140014)
- KLHDC8B: involved in, ISS
- CCDC86: involved in, ISS

mitotic nuclear membrane reassembly (biological process, GO:0007084)
- BANF1: involved in, ISS
- BROX (BRO1 domain-containing protein BROX): involved in, ISS
- REEP4 (Receptor expression-enhancing protein 4): involved in, ISS

mitotic sister chromatid cohesion, centromeric (biological process, GO:0071962)
- NAA50: involved in, ISS

mitotic sister chromatid segregation (biological process, GO:0000070)
- RAN: involved in, ISS

mitotic spindle assembly (biological process, GO:0090307)
- SPICE1 (Spindle and centriole-associated protein 1): involved in, ISS
- MISP: involved in, ISS
- TPX2 (Targeting protein for Xklp2): involved in, ISS
- LSM14A: involved in, ISS
- KIF2A (Kinesin-like protein KIF2A): involved in, ISS
- ZNF207: involved in, ISS
- CCDC66: involved in, ISS

mitotic spindle assembly checkpoint signaling (biological process, GO:0007094)
- IK: involved in, ISS
- BIRC5: involved in, ISS
- ZWILCH (Protein zwilch homolog): involved in, ISS

mitotic spindle organization (biological process, GO:0007052)
- PLK2: involved in, ISS
- ILK: involved in, ISS
- TBCE: involved in, ISS
- SBDS: involved in, ISS
- KIF2A: involved in, ISS
- CCDC66: involved in, ISS

monoacylglycerol biosynthetic process (biological process, GO:0006640)
- PLA2G4A: involved in, ISS

monoacylglycerol catabolic process (biological process, GO:0052651)
- ABHD16A (Phosphatidylserine lipase ABHD16A): involved in, ISS

monoatomic anion transmembrane transport (biological process, GO:0098656)
- PANX1: involved in, ISS

monoatomic ion homeostasis (biological process, GO:0050801)
- KLHL3: involved in, ISS

monocarboxylic acid metabolic process (biological process, GO:0032787)
- GLYAT: involved in, ISS

monocyte chemotaxis (biological process, GO:0002548)
- ANXA1: involved in, ISS

mucus secretion (biological process, GO:0070254)
- AGR2 (Anterior gradient protein 2 homolog): involved in, ISS

multi-pass transmembrane protein insertion into ER membrane (biological process, GO:0160063)
- CCDC47: involved in, ISS
- TMCO1: involved in, ISS

multicellular organismal-level iron ion homeostasis (biological process, GO:0060586)
- CYBRD1: involved in, ISS

multicellular organismal-level water homeostasis (biological process, GO:0050891)
- CFTR: involved in, ISS

muscle cell development (biological process, GO:0055001)
- MEF2A: involved in, ISS

muscle cell differentiation (biological process, GO:0042692)
- WNT5B (Protein Wnt-5b): involved in, ISS

muscle cell fate determination (biological process, GO:0007521)
- MEF2C: involved in, ISS

myelin maintenance (biological process, GO:0043217)
- DEGS1 (Sphingolipid delta(4)-desaturase DES1): involved in, ISS

myelination (biological process, GO:0042552)
- ZNF24 (Zinc finger protein 24): involved in, ISS

myelination in peripheral nervous system (biological process, GO:0022011)
- SIRT2: involved in, ISS

myeloid progenitor cell differentiation (biological process, GO:0002318)
- MLF1: involved in, ISS

myoblast differentiation (biological process, GO:0045445)
- DDX5: involved in, ISS
- ITGB1: involved in, ISS

myoblast fusion (biological process, GO:0007520)
- ITGB1: involved in, ISS

myoblast migration (biological process, GO:0051451)
- ITGB1BP1: involved in, ISS

natural killer cell mediated cytotoxicity (biological process, GO:0042267)
- ARL8B: involved in, ISS

necroptotic process (biological process, GO:0070266)
- RIPK1: involved in, ISS
- RIPK3: involved in, ISS

necroptotic signaling pathway (biological process, GO:0097527)
- RIPK1: involved in, ISS
- TNF (Tumor necrosis factor): involved in, ISS

negative regulation of Arp2/3 complex-mediated actin nucleation (biological process, GO:0034316)
- CTNNA2: involved in, ISS
- PICK1: involved in, ISS

negative regulation of CD8-positive, alpha-beta T cell differentiation (biological process, GO:0043377)
- SLC4A2 (Anion exchange protein 2): involved in, ISS

negative regulation of CD8-positive, alpha-beta T cell proliferation (biological process, GO:2000565)
- SLC4A2: involved in, ISS

negative regulation of DNA damage response, signal transduction by p53 class mediator (biological process, GO:0043518)
- MARCHF7 (E3 ubiquitin-protein ligase MARCHF7): involved in, ISS

negative regulation of DNA-templated transcription (biological process, GO:0045892)
- CIPC (CLOCK-interacting pacemaker): involved in, ISS
- HNRNPK (Heterogeneous nuclear ribonucleoprotein K): involved in, ISS
- NONO: involved in, ISS
- HDAC1: involved in, ISS
- ZNF438 (Zinc finger protein 438): involved in, ISS
- RPS6KA5 (Ribosomal protein S6 kinase alpha-5): involved in, ISS
- CCAR2: involved in, ISS
- BHLHE40: involved in, ISS
- CRYAB (Alpha-crystallin B chain): involved in, ISS
- BMAL1: involved in, ISS
- BIRC5: involved in, ISS
- CBX3: involved in, ISS
- SUV39H1: involved in, ISS
- LBH (Protein LBH): involved in, ISS
- BRD7 (Bromodomain-containing protein 7): involved in, ISS
- CLOCK: involved in, ISS
- HSPA8: involved in, ISS
- LOXL2: involved in, ISS
- DKFZp468I1913: involved in, ISS PMID:15577913; involved in, ISS PMID:10490661
- TGFB1: involved in, ISS

negative regulation of ERBB signaling pathway (biological process, GO:1901185)
- LGMN: involved in, ISS

negative regulation of ERK1 and ERK2 cascade (biological process, GO:0070373)
- ITGB1BP1: involved in, ISS
- FLCN: involved in, ISS
- SPRED2 (Sprouty-related, EVH1 domain-containing protein 2): involved in, ISS
- SPRY2 (Protein sprouty homolog 2): involved in, ISS

negative regulation of G protein-coupled receptor signaling pathway (biological process, GO:0045744)
- YWHAB (14-3-3 protein beta/alpha): involved in, ISS

negative regulation of G1/S transition of mitotic cell cycle (biological process, GO:2000134)
- DCUN1D3 (DCN1-like protein 3): involved in, ISS
- BRD7: involved in, ISS
- DKFZp468D0111 (Cytokine receptor like factor 3): involved in, ISS

negative regulation of IRE1-mediated unfolded protein response (biological process, GO:1903895)
- HSPA5: involved in, ISS
- DNAJB9: involved in, ISS

negative regulation of JNK cascade (biological process, GO:0046329)
- CYLD: involved in, ISS
- AIDA: involved in, ISS

negative regulation of JUN kinase activity (biological process, GO:0043508)
- DNAJA1 (DnaJ homolog subfamily A member 1): involved in, ISS

negative regulation of L-glutamate import across plasma membrane (biological process, GO:0002037)
- ARL6IP5 (PRA1 family protein 3): involved in, ISS

negative regulation of MAP kinase activity (biological process, GO:0043407)
- CDK5RAP3: involved in, ISS
- STK38: involved in, ISS

negative regulation of NLRP3 inflammasome complex assembly (biological process, GO:1900226)
- FBXL2: involved in, ISS

negative regulation of Notch signaling pathway (biological process, GO:0045746)
- MMP14 (Matrix metalloproteinase-14): involved in, ISS

negative regulation of Ras protein signal transduction (biological process, GO:0046580)
- LZTR1 (Leucine-zipper-like transcriptional regulator 1): involved in, ISS

negative regulation of Rho protein signal transduction (biological process, GO:0035024)
- TNFAIP1: involved in, ISS
- FLCN: involved in, ISS
- DKFZp468I1913: involved in, ISS PMID:15860730

negative regulation of SNARE complex assembly (biological process, GO:0035544)
- PRRT2 (Proline-rich transmembrane protein 2): involved in, ISS

negative regulation of T cell receptor signaling pathway (biological process, GO:0050860)
- DKFZp459C1015: involved in, ISS

negative regulation of T-helper 2 cell differentiation (biological process, GO:0045629)
- ANXA1: involved in, ISS

negative regulation of TOR signaling (biological process, GO:0032007)
- PRKAA1: involved in, ISS
- BMAL1: involved in, ISS
- PRKAA2: involved in, ISS
- FLCN: involved in, ISS
- FNIP1: involved in, ISS

negative regulation of TORC1 signaling (biological process, GO:1904262)
- SESN2: involved in, ISS
- CASTOR1: involved in, ISS
- PRKAA1: involved in, ISS
- PRKAA2: involved in, ISS
- ITFG2: involved in, ISS

negative regulation of Wnt signaling pathway (biological process, GO:0030178)
- WWOX (WW domain-containing oxidoreductase): involved in, ISS

negative regulation of actin filament severing (biological process, GO:1903919)
- MYH9 (Myosin-9): involved in, ISS (has input UniProtKB:P13020)

negative regulation of action potential (biological process, GO:0045759)
- SUMO1: involved in, ISS

negative regulation of activated T cell proliferation (biological process, GO:0046007)
- BTN2A2 (Butyrophilin subfamily 2 member A2): involved in, ISS

negative regulation of activation of membrane attack complex (biological process, GO:0001971)
- CD59 (CD59 glycoprotein): involved in, ISS

negative regulation of activation-induced cell death of T cells (biological process, GO:0070236)
- FADD: involved in, ISS

negative regulation of adaptive immune response (biological process, GO:0002820)
- ALOX15: involved in, ISS

negative regulation of amyloid precursor protein biosynthetic process (biological process, GO:0042985)
- ITM2B (Integral membrane protein 2B): involved in, ISS

negative regulation of amyloid-beta formation (biological process, GO:1902430)
- RTN3 (Reticulon-3): involved in, ISS

negative regulation of angiogenesis (biological process, GO:0016525)
- DKFZp459D206: involved in, ISS
- SARS1: involved in, ISS

negative regulation of apoptotic process (biological process, GO:0043066)
- PLK2: involved in, ISS
- DKFZp469B2218: involved in, ISS
- FSTL1: involved in, ISS
- DNAJA1: involved in, ISS
- RHBDD1: involved in, ISS; involved in, ISS PMID:18953687; involved in, ISS PMID:22624035
- KLHL20: involved in, ISS
- PRKAA1: involved in, ISS
- NUAK2: involved in, ISS
- ZFAND6: involved in, ISS
- API5 (Apoptosis inhibitor 5): involved in, ISS
- NAA35 (N-alpha-acetyltransferase 35, NatC auxiliary subunit): involved in, ISS
- BIRC5: involved in, ISS
- AQP1: involved in, ISS
- PRKAA2: involved in, ISS
- ARL6IP1: involved in, ISS
- HPN: involved in, ISS
- PIK3R1: involved in, ISS
- DKFZp468I1913: involved in, ISS PMID:11092811

negative regulation of autophagy (biological process, GO:0010507)
- SIRT2: involved in, ISS

negative regulation of axonogenesis (biological process, GO:0050771)
- RUFY3: involved in, ISS
- DKFZp459C1015: involved in, ISS

negative regulation of blood vessel endothelial cell migration (biological process, GO:0043537)
- TGFB1: involved in, ISS

negative regulation of bone resorption (biological process, GO:0045779)
- DUSP18: involved in, ISS

negative regulation of cGAS/STING signaling pathway (biological process, GO:0160049)
- LYPLAL1 (Lysophospholipase-like protein 1): involved in, ISS
- PRMT5: involved in, ISS
- USP18 (Ubl carboxyl-terminal hydrolase 18): involved in, ISS
- ENPP3: involved in, ISS

negative regulation of calcineurin-NFAT signaling cascade (biological process, GO:0070885)
- CHP1: involved in, ISS
- RCAN1 (Calcipressin-1): involved in, ISS

negative regulation of canonical NF-kappaB signal transduction (biological process, GO:0043124)
- DKFZp459D206: involved in, ISS
- CYLD: involved in, ISS

negative regulation of canonical Wnt signaling pathway (biological process, GO:0090090)
- LMBR1L: involved in, ISS
- TMEM196 (Transmembrane protein 196): involved in, ISS
- CYLD: involved in, ISS

negative regulation of catalytic activity (biological process, GO:0043086)
- TIMP1: involved in, ISS

negative regulation of cell adhesion (biological process, GO:0007162)
- DKFZp469B2218: involved in, ISS

negative regulation of cell adhesion involved in substrate-bound cell migration (biological process, GO:0006933)
- ITGB1BP1: involved in, ISS

negative regulation of cell cycle (biological process, GO:0045786)
- TGFB1: involved in, ISS

negative regulation of cell cycle G1/S phase transition (biological process, GO:1902807)
- TMSB4X (Thymosin beta-4): involved in, ISS

negative regulation of cell differentiation (biological process, GO:0045596)
- SINHCAF (SIN3-HDAC complex-associated factor): involved in, ISS

negative regulation of cell division (biological process, GO:0051782)
- TXNIP: involved in, ISS

negative regulation of cell growth (biological process, GO:0030308)
- TGFB2: involved in, ISS
- SESN2: involved in, ISS
- CCAR2: involved in, ISS
- RBBP7: involved in, ISS
- TMEM196: involved in, ISS
- DCUN1D3: involved in, ISS
- TCHP: involved in, ISS
- DKFZp468D0111: involved in, ISS
- DKFZp468I1913: involved in, ISS PMID:10490843
- TGFB1: involved in, ISS

negative regulation of cell migration (biological process, GO:0030336)
- DKFZp459C1015: involved in, ISS
- TMEM196: involved in, ISS
- SINHCAF: involved in, ISS

negative regulation of cell migration involved in sprouting angiogenesis (biological process, GO:0090051)
- ITGB1BP1: involved in, ISS

negative regulation of cell population proliferation (biological process, GO:0008285)
- TGFB2: involved in, ISS
- ITGB1BP1: involved in, ISS
- TGFB3: involved in, ISS
- TES (Testin): involved in, ISS
- TMEM196: involved in, ISS
- DKFZp468I1913: involved in, ISS PMID:15507530
- TGFB1: involved in, ISS

negative regulation of cell proliferation involved in kidney development (biological process, GO:1901723)
- FLCN: involved in, ISS

negative regulation of cell-cell adhesion mediated by cadherin (biological process, GO:2000048)
- TGFB1: involved in, ISS

negative regulation of cell-matrix adhesion (biological process, GO:0001953)
- DKFZp469B2218: involved in, ISS
- DKFZp468I1913: involved in, ISS PMID:15860730

negative regulation of cell-substrate adhesion (biological process, GO:0010812)
- DMTN: involved in, ISS

negative regulation of centriole replication (biological process, GO:0046600)
- SAXO6 (Stabilizer of axonemal microtubules 6): involved in, ISS

negative regulation of chondrocyte proliferation (biological process, GO:1902731)
- BMPR1B: involved in, ISS

negative regulation of cilium assembly (biological process, GO:1902018)
- GDI2 (Rab GDP dissociation inhibitor beta): involved in, ISS
- TCHP: involved in, ISS

negative regulation of circadian rhythm (biological process, GO:0042754)
- CIPC: involved in, ISS

negative regulation of collateral sprouting (biological process, GO:0048671)
- FGF13: involved in, ISS

negative regulation of complement activation (biological process, GO:0045916)
- CD59: involved in, ISS

negative regulation of complement-dependent cytotoxicity (biological process, GO:1903660)
- CD59: involved in, ISS

negative regulation of cytokine production (biological process, GO:0001818)
- BTN2A2: involved in, ISS

negative regulation of cytoplasmic mRNA processing body assembly (biological process, GO:0010607)
- NBDY (Negative regulator of P-body association): involved in, ISS

negative regulation of cytoplasmic translation (biological process, GO:2000766)
- CPEB1: involved in, ISS
- FMR1: involved in, ISS

negative regulation of delayed rectifier potassium channel activity (biological process, GO:1902260)
- KCNE1 (Potassium voltage-gated channel subfamily E member 1): involved in, ISS

negative regulation of dendritic spine morphogenesis (biological process, GO:0061002)
- NGEF: involved in, ISS

negative regulation of endopeptidase activity (biological process, GO:0010951)
- TIMP1: involved in, ISS

negative regulation of endothelial cell proliferation (biological process, GO:0001937)
- CAV2: involved in, ISS
- DKFZp459D206: involved in, ISS
- ATP5IF1: involved in, ISS

negative regulation of epidermal growth factor-activated receptor activity (biological process, GO:0007175)
- SOCS4 (Suppressor of cytokine signaling 4): involved in, ISS

negative regulation of epithelial cell proliferation (biological process, GO:0050680)
- TGFB2: involved in, ISS
- DKFZp459G172: involved in, ISS
- HPN: involved in, ISS
- TGFB1: involved in, ISS

negative regulation of epithelial to mesenchymal transition (biological process, GO:0010719)
- HPN: involved in, ISS
- SPRED2: involved in, ISS
- SPRY2: involved in, ISS

negative regulation of erythrocyte differentiation (biological process, GO:0045647)
- HSPA9: involved in, ISS

negative regulation of excitatory synapse assembly (biological process, GO:1904890)
- CLSTN3: involved in, ISS

negative regulation of exocytosis (biological process, GO:0045920)
- ANXA1: involved in, ISS

negative regulation of extrinsic apoptotic signaling pathway (biological process, GO:2001237)
- PSME3 (Proteasome activator complex subunit 3): involved in, ISS

negative regulation of extrinsic apoptotic signaling pathway via death domain receptors (biological process, GO:1902042)
- RNF34 (E3 ubiquitin-protein ligase RNF34): involved in, ISS

negative regulation of fat cell differentiation (biological process, GO:0045599)
- BMAL1: involved in, ISS
- SIRT2: involved in, ISS
- TGFB1: involved in, ISS

negative regulation of ferroptosis (biological process, GO:0110076)
- SQSTM1: involved in, ISS
- GSTP1: involved in, ISS
- NQO1: involved in, ISS
- CAMK2A: acts upstream of, ISS
- FTH1 (Ferritin heavy chain): involved in, ISS
- SLC7A11: involved in, ISS
- HMOX1 (Heme oxygenase 1): involved in, ISS

negative regulation of fibroblast migration (biological process, GO:0010764)
- ITGB1BP1: involved in, ISS

negative regulation of focal adhesion assembly (biological process, GO:0051895)
- ITGB1BP1: involved in, ISS
- CUL5 (Cullin-5): involved in, ISS
- DMTN: involved in, ISS

negative regulation of focal adhesion disassembly (biological process, GO:0120184)
- CUL5: involved in, ISS

negative regulation of formation of translation preinitiation complex (biological process, GO:1901194)
- RPL13A (Large ribosomal subunit protein uL13): involved in, ISS

negative regulation of gene expression (biological process, GO:0010629)
- MEF2C: involved in, ISS
- FMR1: involved in, ISS
- ID2: involved in, ISS
- DKFZp459C0316 (Death domain-associated protein 6): involved in, ISS
- TGFB1: involved in, ISS

negative regulation of gene expression, epigenetic (biological process, GO:0045814)
- BMI1: involved in, ISS

negative regulation of glial cell apoptotic process (biological process, GO:0034351)
- PRKCI (Protein kinase C iota type): involved in, ISS

negative regulation of growth (biological process, GO:0045926)
- MT2: involved in, ISS

negative regulation of hematopoietic stem cell differentiation (biological process, GO:1902037)
- TMSB4X: involved in, ISS
- HSPA9: involved in, ISS

negative regulation of hematopoietic stem cell proliferation (biological process, GO:1902034)
- TSC22D1 (TSC22 domain family protein 1): involved in, ISS

negative regulation of hemopoiesis (biological process, GO:1903707)
- HSPA9: involved in, ISS

negative regulation of hepatocyte apoptotic process (biological process, GO:1903944)
- PRKAA1: involved in, ISS

negative regulation of hippo signaling (biological process, GO:0035331)
- STRIP1 (Striatin-interacting protein 1): involved in, ISS
- MOB4 (MOB-like protein phocein): involved in, ISS
- SIKE1 (Suppressor of IKBKE 1): involved in, ISS

negative regulation of hyaluronan biosynthetic process (biological process, GO:1900126)
- TGFB1: involved in, ISS

negative regulation of inflammatory response (biological process, GO:0050728)
- MACIR: involved in, ISS
- CYLD: involved in, ISS
- ENPP3: involved in, ISS

negative regulation of insulin receptor signaling pathway (biological process, GO:0046627)
- PIP4K2C: involved in, ISS

negative regulation of integrin-mediated signaling pathway (biological process, GO:2001045)
- PHACTR4: involved in, ISS

negative regulation of interleukin-18-mediated signaling pathway (biological process, GO:2000493)
- CYLD: involved in, ISS

negative regulation of intracellular estrogen receptor signaling pathway (biological process, GO:0033147)
- CNOT9 (CCR4-NOT transcription complex subunit 9): involved in, ISS

negative regulation of intrinsic apoptotic signaling pathway in response to DNA damage (biological process, GO:1902230)
- CCAR2: involved in, ISS

negative regulation of intrinsic apoptotic signaling pathway in response to DNA damage by p53 class mediator (biological process, GO:1902166)
- MARCHF7: involved in, ISS

negative regulation of isotype switching to IgE isotypes (biological process, GO:0048294)
- DKFZp468I1913: involved in, ISS PMID:10490661

negative regulation of keratinocyte differentiation (biological process, GO:0045617)
- SHOC2 (Leucine-rich repeat protein SHOC-2): involved in, ISS

negative regulation of lens fiber cell differentiation (biological process, GO:1902747)
- SPRED2: involved in, ISS
- SPRY2: involved in, ISS

negative regulation of lipid catabolic process (biological process, GO:0050995)
- PRKAA1: involved in, ISS

negative regulation of long-term synaptic depression (biological process, GO:1900453)
- FMR1: involved in, ISS

negative regulation of long-term synaptic potentiation (biological process, GO:1900272)
- Q5RE30 (Synaptic plasticity regulator PANTS): involved in, ISS

negative regulation of mRNA splicing, via spliceosome (biological process, GO:0048025)
- RNPS1 (RNA-binding protein with serine-rich domain 1): involved in, ISS
- SAP18 (Histone deacetylase complex subunit SAP18): involved in, ISS

negative regulation of macrophage cytokine production (biological process, GO:0010936)
- TGFB2: involved in, ISS
- TGFB3: involved in, ISS
- TGFB1: involved in, ISS

negative regulation of mast cell activation involved in immune response (biological process, GO:0033007)
- ENPP3: involved in, ISS

negative regulation of mast cell cytokine production (biological process, GO:0032764)
- DKFZp468I1913: involved in, ISS PMID:15950739

negative regulation of mast cell proliferation (biological process, GO:0070667)
- ENPP3: involved in, ISS

negative regulation of metanephric nephron tubule epithelial cell differentiation (biological process, GO:0072308)
- DKFZp459D206: involved in, ISS

negative regulation of miRNA-mediated gene silencing (biological process, GO:0060965)
- FMR1: involved in, ISS

negative regulation of microtubule depolymerization (biological process, GO:0007026)
- FGF13: involved in, ISS

negative regulation of microtubule polymerization (biological process, GO:0031115)
- CLIP3: involved in, ISS
- MAPRE1: involved in, ISS

negative regulation of mitochondrial ATP synthesis coupled proton transport (biological process, GO:1905707)
- ATP5IF1: involved in, ISS

negative regulation of mitochondrial outer membrane permeabilization involved in apoptotic signaling pathway (biological process, GO:1901029)
- SLC25A5: involved in, ISS
- ACAA2 (3-ketoacyl-CoA thiolase, mitochondrial): involved in, ISS
- SLC35F6 (Solute carrier family 35 member F6): involved in, ISS

negative regulation of myeloid cell differentiation (biological process, GO:0045638)
- PAF1: involved in, ISS
- LEO1: involved in, ISS

negative regulation of myoblast differentiation (biological process, GO:0045662)
- TGFB1: involved in, ISS

negative regulation of neuron apoptotic process (biological process, GO:0043524)
- DKFZp469B2218: involved in, ISS
- PPARGC1A: involved in, ISS
- PRKCI: involved in, ISS
- MEF2C: involved in, ISS
